# dolichyl-phosphate-mannose-protein mannosyltransferase activity

Organism: Drosophila melanogaster
Source: Gene Ontology annotations
Aspect: molecular function
Evidence codes: IDA direct assay; IEA electronic annotation; IMP mutant phenotype; ISS sequence or structural similarity; TAS traceable author statement

Catalysis of the reaction: dolichyl phosphate D-mannose + protein = dolichyl phosphate + O-D-mannosylprotein.

Genes annotated directly (6):
- rt (rotated abdomen): contributes to, IDA PMID:15271988; IDA PMID:19969597; IDA PMID:20644630; IMP (has input Ptp69D) PMID:36634851 | enables, IDA PMID:15271988; IEA
- Tmtc1 (Transmembrane O-mannosyltransferase targeting cadherins 1): enables, TAS PMID:33436046; IEA; ISS
- Tmtc2 (Transmembrane O-mannosyltransferase targeting cadherins 2): enables, TAS PMID:33436046; IEA; ISS
- Tmtc3 (Transmembrane O-mannosyltransferase targeting cadherins 3): enables, TAS PMID:33436046; IEA; ISS
- Tmtc4 (Transmembrane O-mannosyltransferase targeting cadherins 4): enables, TAS PMID:33436046; IEA; ISS
- tw (twisted): contributes to, IDA PMID:15271988; IDA PMID:19969597; IDA PMID:20644630; IMP (has input Ptp69D) PMID:36634851 | enables, IDA PMID:15271988; IEA

Complexes and other annotated entities (1):
- POMT1-POMT2 O-mannosyltransferase complex: enables, IDA PMID:19969597

Identifier: GO:0004169
Synonyms: dolichyl-phosphate-mannose-protein O-mannosyltransferase activity; protein O-mannosyltransferase activity
Parent terms: is a mannosyltransferase activity; is a catalytic activity, acting on a protein
